# endopeptidase activity

Organism: Nakaseomyces glabratus CBS 138
Source: Gene Ontology annotations
Aspect: molecular function
Evidence codes: IEA electronic annotation

Catalysis of the hydrolysis of internal, alpha-peptide bonds in a polypeptide chain.

Genes annotated directly (3):
- CAGL0B03619g: enables, IEA
- CAGL0M13783g: enables, IEA
- KEX2 (kexin KEX2): enables, IEA

Further genes annotated to more specific terms (28):
- CAGL0D03058g
- CAGL0E02651g
- CAGL0F05951g
- CAGL0F06721g
- CAGL0G01804g
- CAGL0H00803g
- CAGL0H09416g
- CAGL0I00682g
- CAGL0I08217g
- CAGL0J00583g
- CAGL0J01353g
- CAGL0J04422g
- CAGL0K05093g
- CAGL0L04312g
- CAGL0L10802g
- CAGL0L13266g
- CAGL0M10593g
- PEP4 (proteinase A)
- YCA1
- YPS10 (pepsin-like aspartic protease)
- YPS11 (pepsin-like aspartic protease)
- YPS3 (pepsin-like aspartic protease)
- YPS4 (YPS4)
- YPS5 (YPS5)
- YPS6 (pepsin-like aspartic protease)
- YPS7 (putative aspartic endopeptidase)
- YPS8 (pepsin-like aspartic protease)
- YPS9 (pepsin-like aspartic protease)

Identifier: GO:0004175
Parent terms: is a peptidase activity
Child terms with annotated genes: aspartic-type endopeptidase activity (10); cysteine-type endopeptidase activity (1); metalloendopeptidase activity (5); serine-type endopeptidase activity (10); threonine-type endopeptidase activity (3)
